Organism: Schizosaccharomyces pombe
Source: PomBase single-locus phenotype annotations

Genes whose perturbation gives this phenotype (1):
- spt6 (transcription elongation factor Spt6): spt6-1 (partial_amino_acid_deletion, Not assayed or wild type, transcript expression level) PMID:24100010

Phenotype: increased antisense primary transcript splicing
A cellular process phenotype observed in the vegetative growth phase of the life cycle in which the occurrence of splicing of antisense RNA primary transcripts is increased.
Identifier: FYPO:0002906
Synonyms: increased antisense primary transcript RNA splicing; increased antisense primary transcript splicing during vegetative growth; increased antisense primary transcript splicing, via transesterification reactions with bulged adenosine as nucleophile
Parent terms: is a increased RNA splicing, via spliceosome
